Organism: Rattus norvegicus
Source: Rat Genome Database disease ontology annotations
Evidence codes: ISO sequence orthology

Genes annotated directly (2):
- Nf1 (neurofibromin 1): ISO from ClinVar PMID:10678181
- Rnf135 (ring finger protein 135): ISO from CTD PMID:17632510; ISO from ClinVar PMID:25741868

Disease: chromosome 17q11.2 deletion syndrome
A chromosomal deletion syndrome that has material basis in a contiguous gene deletion on 17q11.2 that includes the NF1 gene.
Identifier: DOID:0060403
Synonyms: 17q11 microdeletion syndrome; chromosome 17q11.2 deletion syndrome, 1.4Mb; macrocephaly, macrosomia, and facial dysmorphism syndrome; macrocephaly, macrosomia, facial dysmorphism syndrome; MMFD; neurofibromatosis type 1 microdeletion syndrome
Parent terms: is a autosomal dominant disease; is a chromosomal deletion syndrome; is a intellectual disability; is a neurofibromatosis; is a learning disability; is a Facies; is a Fetal Macrosomia; is a Macrocephaly; is a Growth Disorders; is a Craniofacial Abnormalities
